GO term: DNA endoreduplication
Species: Canis lupus familiaris
Database: Gene Ontology annotations
Description: Regulated re-replication of DNA within a single cell cycle, resulting in an increased cell ploidy. An example of this process occurs in the synthesis of Drosophila salivary gland cell polytene chromosomes.
Identifier: GO:0042023
Synonyms: DNA endoreplication; DNA re-duplication
Parent terms: is a cell cycle DNA replication
Aspect: biological process
Evidence codes: IEA electronic annotation

Genes annotated directly (1):
- ZPR1 (ZPR1 zinc finger): involved in, IEA
